Organism: Mus musculus
Source: Enrichr library MGI Mammalian Phenotype 2017
Set type: genes associated with a phenotype

Genes (13):
- Foxp2 (forkhead box P2)
- Hmga2 (high mobility group AT-hook 2)
- Irs2 (insulin receptor substrate 2)
- Nr2c2 (nuclear receptor subfamily 2, group C, member 2)
- Sim1 (single-minded family bHLH transcription factor 1)
- Negr1 (neuronal growth regulator 1)
- Arrdc3 (arrestin domain containing 3)
- Sik3 (SIK family kinase 3)
- Ubb (ubiquitin B)
- Ffar3 (free fatty acid receptor 3)
- Mc3r (melanocortin 3 receptor)
- Slc25a25 (solute carrier family 25 (mitochondrial carrier, phosphate carrier), member 25)
- Hnf1a (HNF1 homeobox A)

Gene set: MP:0005448 abnormal energy homeostasis
